Organism: Drosophila melanogaster
Source: Alliance of Genome Resources curated wild-type expression

Genes expressed here (4):
- Ets96B (Ets96B): (adult stage, in situ reporter) PMID:27280443
- Gfrl (Glial cell line-derived neurotrophic family receptor-like): (adult stage, in situ reporter)
- natalisin (natalisin): (adult stage, in situ reporter) PMID:23980168
- vimar (visceral mesodermal armadillo-repeats): (adult stage, in situ reporter)

Structure: anterior ventrolateral protocerebrum
An aglomerular, bilaterally paired synaptic neuropil domain of the adult ventrolateral protocerebrum (VLP) that protrudes from the anterior brain between the optic lobe and the antennal lobe. It is located in front of the posterior VLP and below the anterior optic tubercle and superior clamp. It receives input from neurons projecting from the optic lobe.
Identifier: FBbt:00040043
Synonyms: anterior VLP; AVLP
Parent terms: is a synaptic neuropil domain; part of ventrolateral protocerebrum
